Pathway: Protein Synthesis: Proline
Species: Mus musculus
Database: PathWhiz, Enrichment Map gene sets
Identifier: PW113695
Note: members projected from human orthologs

Genes (36):
Eprs1 Rack1 Rpl11 Rpl13a Rpl17 Rpl18 Rpl18a Rpl19 Rpl22 Rpl23 Rpl24 Rpl26 Rpl32 Rpl37 Rpl39 Rpl4 Rpl7 Rplp1 Rplp2 Rps10 Rps11 Rps14 Rps15a Rps16 Rps18
Rps19 Rps21 Rps25 Rps26 Rps27 Rps3 Rps4x Rps5 Rps7 Rps9 Rpsa
